Transcription factor: ZNF17 (zinc finger protein 17)
Species: Homo sapiens
Database: ChEA3 tissue library, innate immunity
Content: genes co-expressed with the factor in samples of this tissue

Co-expressed genes (300):
ZNF227, PUS3, BUB3, ZNF805, MED20, ZNF416, ZSWIM3, ASB7, ZNF222, ZNF132, DPH2, ZNF235, RP11-320L11.2, EED, SMG8, TLR7, CYCSP22, SRFBP1, RP11-520H14.1, UTP6, NAT1, TMX1, EEF1A1P6, RECQL, AC016700.6,
ZNF256, ELF1, HMGN2P27, UGT3A2, METTL18, LSG1, IGKV1OR22-1, EAF2, RIOK2, BDH2P1, WAPL, ZNF845, RP11-717K11.2, PDCD10, SLC30A6, ZBTB9, MLH1, GPR15, RP11-80H18.3, RPL29P30, PNO1, PHF5A, HNRNPF, LIM2, IGHV3-62,
USP25, ZNF410, PTGES3P2, RAMACL, PSMA5, JAK1, TGS1, MORC3, IGKV2OR22-4, ZNF671, TAF1B, MLLT10P1, HMGN2P7, RPSAP40, ZNF790, TRAV30, TASL, INTS12, PM20D1, RP11-93O17.1, C21orf91, TTI2, CTB-152G17.5, FASTKD5, RP11-165N19.2,
FASTKD2, ZNF230, TRBV21-1, IGHV1-45, SEC23B, FAM114A2, C5orf22, ZNF137P, ZNF761, TRMT1L, ADPRH, MED7, CTD-2593A12.2, TRBV10-2, EIF2S1, RP11-77P16.3, USP15, COPB1, RP11-3J11.1, ZSCAN21, C1orf74, MGAT2, RP11-392E22.3, PDE7A, PSMA2,
ENDOU, ARMC8, TIPIN, ITCH, CSNK1A1P3, LINS1, ZNF600, NUP37, TOP3A, PPP6C, NUDCD1, KDF1, GORAB, NRIP1, ZNF597, DHX15, MRPL39, ANAPC10, ZNF45, AGK, USP45, OGFOD1, RP1-140K8.2, GEMIN2, RPL26P37,
CCDC77, RPL39P, ESD, FABP1, IGHV3-29, VRK2, CCNC, RINT1, ATP11B, RPL7P39, ZNF350, PSMC2, PPWD1, ASTE1, RPS27P20, RFESDP1, TMEM87A, RPS17P8, SMU1, RP11-346J10.3, TRIM22, RP11-50E11.2, AC009286.1, FAM13B, CLIC5,
TRAPPC4, NOC3L, ZDHHC6, OR1E2, CHAC2, RP11-6C10.1, GFM2, TRBV6-7, MYL2, B3GNT2, ZNF587B, RP11-293I14.2, CHUK, ZNF879, RP11-368P15.2, SEC23IP, TNFSF10, DTX3L, RP11-428J1.2, ALKBH1, HIGD1A, RP4-641G12.3, ZNF175, AC104306.1, TRBV29-1,
RLIG1, ODR4, POLR2K, ARIH2P1, GIN1, ZNF670, ZNF559, ZUP1, MRPL13, UFL1, HERPUD2, IGKV1D-37, CH17-224D4.1, RPL32P28, ATP6V1G1P3, ASF1A, SHLD2, INIP, RP11-189G24.2, FASTKD3, FYTTD1, IGKV2-26, RMC1, PSMC6, EXOSC9,
MRPL49, ERH, CAPZA1, HBP1, SLC35A4, CDK7, ZNF140, ZNF701, RP11-453E17.3, FAABTP, AKR1C7P, ZNF182, RBBP8, MRPS31, AP3B1, TMEM126B, IGLV1-41, RNF144B, NT5C3A, RP11-64C12.9, IGLV2-18, ZNF101, COPS4, RAD51AP1, PRELID3B,
TRAJ43, PLEKHF2, ZNF502, RBM27, NFKB1, IGKV5-2, TRBV6-2, ZNF460, UBIAD1, SUV39H2, ZNF551, POLK, IGLC7, ZNF324, TRBV5-6, MNAT1, EMBP1, CTAGE7P, PPP1R8, ZNF79, IGHV3-30, RP11-157L10.1, GS1-111G14.1, RNF34, SLC26A2,
RP11-332E4.1, WDR75, MAGT1, ANKRD49, SPRTN, MTRR, TIMM23, PRIM2, BZW1P2, RP11-173A8.2, ATF6, ZSCAN32, SAR1B, NUP58, MED4, DHX8, XRN2, RP11-234A1.1, CDKAL1, PEX2, ZNF155, TBXT, CHCHD3, MTPAP, DUSP11,
ABRAXAS2, IGLV5-52, ALG2, RP11-123J14.1, IGLV3-16, PIK3R4, MRPS22, ZNF280C, XX-FW81066F1.2, IGHV3-33, RP2, ZNF552, TOMM20P2, ZW10, AC011816.1, QTRT2, RP1-52D1.1, IFI44L, RPL12P32, MIS12, MACC1, FAM50B, MTERF3, CYP20A1, RP11-464D20.2
